anandamide 11,12 epoxidase activity (GO:0062188)
Mus musculus, miEAA, GO Annotations indirect mature

microRNAs (1):
mmu-miR-122-5p
